LINC02100
Homo sapiens, Enrichr library lncHUB lncRNA Co-Expression

Set type: genes whose expression correlates most with the named gene across public RNA-seq samples
Resource: https://amp.pharm.mssm.edu/lnchub/

Genes (100):
- ADGRE2 (adhesion G protein-coupled receptor E2)
- APOBEC3D (apolipoprotein B mRNA editing enzyme catalytic subunit 3D)
- APOBEC3F (apolipoprotein B mRNA editing enzyme catalytic subunit 3F)
- ARHGAP9 (Rho GTPase activating protein 9)
- ATAD5 (ATPase family AAA domain containing 5)
- BTN3A1 (butyrophilin subfamily 3 member A1)
- BTN3A3 (butyrophilin subfamily 3 member A3)
- CALHM6 (calcium homeostasis modulator family member 6)
- CASP2 (caspase 2)
- CASP4 (caspase 4)
- CASP8 (caspase 8)
- CCDC200 (coiled-coil domain containing 200)
- CD244 (CD244 molecule)
- CD47 (CD47 molecule)
- CD84 (CD84 molecule)
- CD96 (CD96 molecule)
- CDK6 (cyclin dependent kinase 6)
- CEP152 (centrosomal protein 152)
- CERKL (CERK like autophagy regulator)
- CGAS (cyclic GMP-AMP synthase)
- CHST12 (carbohydrate sulfotransferase 12)
- CIITA (class II major histocompatibility complex transactivator)
- CNTRL (centriolin)
- CRLF3 (cytokine receptor like factor 3)
- CYB5R4 (cytochrome b5 reductase 4)
- DCLRE1C (DNA cross-link repair 1C)
- DOCK2 (dedicator of cytokinesis 2)
- DTX3L (deltex E3 ubiquitin ligase 3L)
- EBLN2 (endogenous Bornavirus like nucleoprotein 2)
- ELF4 (E74 like ETS transcription factor 4)
- EPSTI1 (epithelial stromal interaction 1)
- ETV6 (ETS variant transcription factor 6)
- ETV7 (ETS variant transcription factor 7)
- FANCB (FA complementation group B)
- FYB1 (FYN binding protein 1)
- GAB3 (GRB2 associated binding protein 3)
- GBP1 (guanylate binding protein 1)
- GPR174 (G protein-coupled receptor 174)
- GRIFIN (galectin-related inter-fiber protein)
- HASPIN (histone H3 associated protein kinase)
- HTR1F (5-hydroxytryptamine receptor 1F)
- IKZF1 (IKAROS family zinc finger 1)
- IL12RB1 (interleukin 12 receptor subunit beta 1)
- INPP5D (inositol polyphosphate-5-phosphatase D)
- IRF1 (interferon regulatory factor 1)
- ITGA4 (integrin subunit alpha 4)
- KIF18A (kinesin family member 18A)
- LCP2 (lymphocyte cytosolic protein 2)
- MACROH2A1 (macroH2A.1 histone)
- MICB (MHC class I polypeptide-related sequence B)
- MIS18BP1 (MIS18 binding protein 1)
- MOB1A (MOB kinase activator 1A)
- MPHOSPH9 (M-phase phosphoprotein 9)
- MYCBP2 (MYC binding protein 2)
- NCKAP1L (NCK associated protein 1 like)
- NEMP2 (nuclear envelope integral membrane protein 2)
- NLRC3 (NLR family CARD domain containing 3)
- NLRC5 (NLR family CARD domain containing 5)
- NMI (N-myc and STAT interactor)
- OR13C3 (olfactory receptor family 13 subfamily C member 3)
- OR13C4 (olfactory receptor family 13 subfamily C member 4)
- OR13C9 (olfactory receptor family 13 subfamily C member 9)
- OR13D1 (olfactory receptor family 13 subfamily D member 1)
- OR13F1 (olfactory receptor family 13 subfamily F member 1)
- OR2L5 (olfactory receptor family 2 subfamily L member 5)
- OR52N1 (olfactory receptor family 52 subfamily N member 1)
- OTULIN (OTU deubiquitinase with linear linkage specificity)
- PARP12 (poly(ADP-ribose) polymerase family member 12)
- PARP14 (poly(ADP-ribose) polymerase family member 14)
- PATL2 (PAT1 homolog 2)
- PDE7A (phosphodiesterase 7A)
- PML (PML nuclear body scaffold)
- PRR23E (PRR23 family member E)
- PSMB2 (proteasome 20S subunit beta 2)
- PSMB8 (proteasome 20S subunit beta 8)
- PSMB9 (proteasome 20S subunit beta 9)
- PYHIN1 (pyrin and HIN domain family member 1)
- RTP4 (receptor transporter protein 4)
- S100PBP (S100P binding protein)
- S100Z (S100 calcium binding protein Z)
- SAMD9L (sterile alpha motif domain containing 9 like)
- SP100 (SP100 nuclear body protein)
- SP110 (SP110 nuclear body protein)
- SP140L (SP140 like nuclear body protein)
- SPDYE8 (speedy/RINGO cell cycle regulator family member E8)
- SPDYE9 (speedy/RINGO cell cycle regulator family member E9)
- TAP1 (transporter 1, ATP binding cassette subfamily B member)
- TAP2 (transporter 2, ATP binding cassette subfamily B member)
- TAPBP (TAP binding protein)
- TAS2R43 (taste 2 receptor member 43)
- TEC (tec protein tyrosine kinase)
- TRIM21 (tripartite motif containing 21)
- TRIM22 (tripartite motif containing 22)
- UBA7 (ubiquitin like modifier activating enzyme 7)
- UBE2L6 (ubiquitin conjugating enzyme E2 L6)
- USP15 (ubiquitin specific peptidase 15)
- XAF1 (XIAP associated factor 1)
- XRN1 (5'-3' exoribonuclease 1)
- ZC3HAV1 (zinc finger CCCH-type containing, antiviral 1)
- ZNF169 (zinc finger protein 169)
